Organism: Homo sapiens
Source: CellMarker 2.0
Tissue: Stomach
Condition: normal

Marker genes (4):
- GHRL (ghrelin and obestatin prepropeptide): experiment (PMID 33691112)
- GAST (gastrin): experiment (PMID 33691112)
- HDC (histidine decarboxylase): experiment (PMID 33691112)
- SST (somatostatin): experiment (PMID 33691112)

Cell type: Endocrine cell, Stomach
Cell Ontology: CL:0000163
Papers: Human gastrointestinal epithelia of the esophagus, stomach, and duodenum resolved at single-cell resolution. Cell reports 2021 (PMID 33691112)
